Organism: Xenopus tropicalis
Source: Gene Ontology annotations
Aspect: biological process
Evidence codes: IBA biological aspect of ancestor

Genes annotated directly: involved in, IBA (9):
slco1a2 slco1b3 slco1c1 slco2a1 slco2b1 slco3a1 slco4a1 slco4c1 slco5a1

GO term: sodium-independent organic anion transport
The directed, sodium-independent, movement of organic anions into, out of or within a cell, or between cells, by means of some agent such as a transporter or pore.
Identifier: GO:0043252
Parent terms: is a transmembrane transport
